GO term: glucosidase II complex
Species: Dictyostelium discoideum
Database: Gene Ontology annotations
Description: A heterodimeric complex that catalyzes the trimming of glucose residues from N-linked core glycans on newly synthesized glycoproteins.
Identifier: GO:0017177
Parent terms: is a endoplasmic reticulum protein-containing complex; is a glucosidase complex
Aspect: cellular component
Evidence codes: IBA biological aspect of ancestor

Genes annotated directly (1):
- DDB_G0271120 (hypothetical protein): part of, IBA
